Organism: Rattus norvegicus
Source: Gene Ontology annotations
Aspect: molecular function
Evidence codes: IBA biological aspect of ancestor; IEA electronic annotation; ISO sequence orthology; ISS sequence or structural similarity

Genes annotated directly (7):
- Pus1: enables, ISS; IBA; IEA; ISO
- Pus10: enables, IEA; ISO
- Pus7: enables, ISO
- Rpusd1: enables, ISO
- Rpusd2: enables, IEA; ISO
- Rpusd4: enables, ISS; IEA
- Trub1: enables, ISS; IEA; ISO

Shown not to apply (1):
- Rpusd3: enables, ISO

Further genes annotated to more specific terms (3):
Pus3 Pusl1 Trub2

GO term: tRNA pseudouridine synthase activity
Catalysis of the reaction: tRNA uridine = tRNA pseudouridine. Conversion of uridine in a tRNA molecule to pseudouridine by rotation of the C1'-N-1 glycosidic bond of uridine in RNA to a C1'-C5.
Identifier: GO:0106029
Synonyms: transfer ribonucleate pseudouridine synthetase activity; transfer RNA pseudouridine synthetase activity; tRNA-pseudouridine synthase activity; tRNA-uridine isomerase activity; tRNA-uridine uracilmutase activity
Parent terms: is a pseudouridine synthase activity; is a catalytic activity, acting on a tRNA
Child terms with annotated genes: tRNA pseudouridine(38-40) synthase activity (2); tRNA pseudouridine(55) synthase activity (3); tRNA pseudouridine(13) synthase activity (1); tRNA pseudouridine(32) synthase activity (1); tRNA pseudouridine(31) synthase activity (1); mitochondrial tRNA pseudouridine(27/28) synthase activity (1); tRNA pseudouridine(38/39) synthase activity (1)
